Organism: Canis lupus familiaris
Source: Gene Ontology annotations
Aspect: biological process
Evidence codes: IBA biological aspect of ancestor; IEA electronic annotation

Genes annotated directly (2):
- GCKR (glucokinase regulator): involved in, IBA
- GCG (glucagon): involved in, IBA

Genes annotated directly: involved in, IEA (12):
ATF2, CARTPT, FOXK1, FOXK2, GCK, HIF1A, LRRC8A, LRRC8D, NGFR, NR1D1, NR1H4, PIK3R2

Genes annotated directly: involved in, IEA; IBA (4):
HK3 HK1 HKDC1 HK2

Further genes annotated to more specific terms (24):
- OGT (O-linked N-acetylglucosamine (GlcNAc) transferase)
- SOX4 (SRY-box transcription factor 4)
- ERN1 (endoplasmic reticulum to nucleus signaling 1)
- GPER1 (G protein-coupled estrogen receptor 1)
- CYP7A1 (cytochrome P450 family 7 subfamily A member 1)
- A0A8I3NNM4
- PCK2 (phosphoenolpyruvate carboxykinase 2, mitochondrial)
- PRKAA1 (protein kinase AMP-activated catalytic subunit alpha 1)
- USF1 (upstream transcription factor 1)
- A0A8I3NW76
- USF2 (upstream transcription factor 2, c-fos interacting)
- RAB11FIP2 (RAB11 family interacting protein 2)
- MIR320 (microRNA mir-320)
- SLC12A7 (solute carrier family 12 member 7)
- PRKACA (protein kinase cAMP-activated catalytic subunit alpha)
- IGF1R (insulin like growth factor 1 receptor)
- KCNB1 (potassium voltage-gated channel subfamily B member 1)
- AGER (advanced glycosylation end-product specific receptor)
- PTPRN (protein tyrosine phosphatase receptor type N)
- PCK1 (phosphoenolpyruvate carboxykinase 1)
- PRKAA2 (protein kinase AMP-activated catalytic subunit alpha 2)
- RPTOR (regulatory associated protein of MTOR complex 1)
- UCP2 (uncoupling protein 2)
- MLXIPL (MLX interacting protein like)

GO term: intracellular glucose homeostasis
A homeostatic process involved in the maintenance of a steady state level of glucose within a cell.
Identifier: GO:0001678
Synonyms: cell glucose homeostasis; cellular glucose homeostasis
Parent terms: is a glucose homeostasis; is a intracellular chemical homeostasis
Child terms with annotated genes: cellular response to glucose stimulus (24)
